# Lrrtm1

Organism: Mus musculus
Source: miEAA, miRTarBase mature

microRNAs (1):
- mmu-miR-26a-5p
